Organism: Homo sapiens
Source: TransmiR v3, ChIP-seq

Level 1: binding at a predicted promoter (50):
- hsa-let-7a-1
- hsa-let-7d
- hsa-let-7f-1
- hsa-mir-10396a
- hsa-mir-10396b
- hsa-mir-10401
- hsa-mir-106b
- hsa-mir-1302-10
- hsa-mir-1302-2
- hsa-mir-1302-3
- hsa-mir-1538
- hsa-mir-17
- hsa-mir-18a
- hsa-mir-19a
- hsa-mir-19b-1
- hsa-mir-20a
- hsa-mir-25
- hsa-mir-3064
- hsa-mir-30b
- hsa-mir-30d
- hsa-mir-3143
- hsa-mir-3174
- hsa-mir-3190
- hsa-mir-3648-1
- hsa-mir-3648-2
- hsa-mir-3649
- hsa-mir-3917
- hsa-mir-4444-1
- hsa-mir-4726
- hsa-mir-4733
- hsa-mir-4734
- hsa-mir-4751
- hsa-mir-5047
- hsa-mir-5188
- hsa-mir-640
- hsa-mir-6505
- hsa-mir-6516
- hsa-mir-663a
- hsa-mir-6724-1
- hsa-mir-6724-2
- hsa-mir-6724-3
- hsa-mir-6724-4
- hsa-mir-6791
- hsa-mir-6810
- hsa-mir-6833
- hsa-mir-6859-2
- hsa-mir-8078
- hsa-mir-8089
- hsa-mir-92a-1
- hsa-mir-93

Level 2: binding at a promoter supported by high-throughput data (51):
- hsa-mir-647
- hsa-mir-6806
- hsa-mir-7-1
- hsa-mir-4727
- hsa-mir-635
- hsa-mir-6514
- hsa-mir-1292
- hsa-mir-3192
- hsa-mir-4761
- hsa-mir-4263
- hsa-mir-3135a
- hsa-mir-6741
- hsa-mir-6859-1
- hsa-mir-499a
- hsa-mir-3611
- hsa-mir-612
- hsa-mir-4721
- hsa-mir-548aw
- hsa-mir-624
- hsa-mir-30c-1
- hsa-mir-6859-3
- hsa-mir-548d-1
- hsa-mir-103a-2
- hsa-mir-6812
- hsa-mir-3157
- hsa-mir-484
- hsa-mir-1236
- hsa-mir-6721
- hsa-mir-1296
- hsa-mir-1914
- hsa-mir-1303
- hsa-mir-4485
- hsa-mir-486-1
- hsa-mir-4512
- hsa-mir-5089
- hsa-mir-6766
- hsa-mir-4730
- hsa-mir-4639
- hsa-mir-641
- hsa-mir-636
- hsa-mir-4651
- hsa-mir-1302-11
- hsa-mir-1248
- hsa-mir-30e
- hsa-mir-6125
- hsa-mir-301b
- hsa-mir-130b
- hsa-mir-6506
- hsa-mir-3651
- hsa-mir-1302-5
- hsa-mir-6785

Transcription factor: PCBP1 (poly(rC) binding protein 1)
